# protein methylesterase activity

Organism: Schizosaccharomyces pombe
Source: Gene Ontology annotations
Aspect: molecular function
Evidence codes: IBA biological aspect of ancestor; IEA electronic annotation

Catalysis of the reaction: protein amino acid methyl ester + H2O = protein amino acid + methanol.

Genes annotated directly (1):
- SPOM_SPBP4H10.17C (carboxyl methyl esterase): enables, IEA; IBA

Identifier: GO:0051723
Synonyms: protein carboxylic ester hydrolase activity
Parent terms: is a carboxylic ester hydrolase activity; is a catalytic activity, acting on a protein
